intraciliary transport particle A binding
Gallus gallus, Gene Ontology annotations

Binding to an intraciliary transport particle A (IFT A) complex.

Identifier: GO:0120160
Synonyms: intraciliary transport complex A binding; intraflagellar transport complex A binding; intraflagellar transport particle A binding
Parent terms: is a protein-containing complex binding
Aspect: molecular function
Evidence codes: IBA biological aspect of ancestor; IEA electronic annotation

Genes annotated directly (2):
- IFTAP (intraflagellar transport associated protein): enables, IBA; IEA
- TUB (tubby bipartite transcription factor): enables, IEA
